# urea cycle

Organism: Homo sapiens
Source: Harmonizome dataset GO Biological Process Annotations 2025
Set type: biological process
Association: gene-biological process associations from curated gene annotations
Measurement: association by literature curation

The sequence of reactions by which arginine is synthesized from ornithine, then cleaved to yield urea and regenerate ornithine. The overall reaction equation is NH3 + CO2 + aspartate + 3 ATP + 2 H2O = urea + fumarate + 2 ADP + 2 phosphate + AMP + diphosphate. (Gene Ontology, GO_0000050)

Genes (7):
- ASS1 (argininosuccinate synthase 1)
- LDLR (low density lipoprotein receptor)
- NAGS (N-acetylglutamate synthase)
- OTC (ornithine transcarbamylase)
- PM20D1 (peptidase M20 domain containing 1)
- SLC25A15 (solute carrier family 25 member 15)
- SLC25A2 (solute carrier family 25 member 2)

Link: http://amigo.geneontology.org/amigo/term/GO:0000050
